Organism: Homo sapiens
Source: ChEA3 tissue library, fibroblast
Content: genes co-expressed with the factor in samples of this tissue

Co-expressed genes (300):
CIMIP2A, GS1-393G12.13, CNTD1, MXD3, AGBL5, RPL35A, CATSPERH, ARPC5L, CCDC74BP1, DDTL, SUPT4H1, AL928654.7, TAF10, RPS26, FSCN3, SEC62, EIF2S2P4, FAM149B1, DEGS2, EIF2S2, GPR62, RP11-54D18.4, RRAGC, SRPK2P1, UQCC2,
LMO4, EME1, MT-ND6, HEBP2, RP11-432F4.2, LSMEM2, RP11-47I22.4, BOLA2, FAM110A, PIPSL, CD72, RP11-315D16.2, ATP2A1, PRICKLE4, CCDC107, ERP29, KB-1027C11.4, RAD9A, MTND6P4, RPL23AP95, CCDC59, RNF39, PLTP, CAPN12, CHRNE,
TREH, NPRL3, P2RY11, TMEM79, CMTM7, BRICD5, FUZ, UPF3AP3, ARG2, RPLP1, CLEC2B, ZNF385C, EIF5AL1, CCDC34, SNX22, CCDC174, BRK1, ATP6V1C2, TMEM184A, DOC2A, TOLLIP, RMND5B, PLP2, DGAT1, RPL17-C18orf32,
MAMDC4, RP1-37E16.12, RABEPK, NDUFAF3, HSPE1P2, MRNIP, PHYKPL, CHCHD1, PLD4, DLEC1, PTCD1, EIF5B, NMT1, MBD2, RP11-345J4.5, MTDH, CIDEB, MRPL51, NDUFA6, ZBTB7A, MMP24, YIPF2, IFITM10, B3GNT4, SRP72,
CWF19L2, CISD3, DNASE2, SMDT1, POLR1G, GTF2H5, RNASEH2C, DAQB-143M3.10, STAB1, EIF4A1P13, DGCR6, AD000671.6, ATP5F1E, HOXC10, RP11-1099M24.7, RPF2, SNRNP35, TREX2, MEA1, ATP6V0E1, FIP1L1, RP11-341D18.2, MACO1, OR2A25, RP11-791G16.4,
RP11-561B11.2, SMC3, DHRS7B, PPT2-EGFL8, XXBAC-BCX105D18.9, PURA, SPINK9, LDLRAD2, DDX54, GGNBP2, MESD, MTND6P3, AC007192.4, RSPH9, CABP7, KRTAP2-3, DYNC1I2, SNRPD1, PAQR4, LTO1, TMEM223, SRRM1P3, RP11-449H3.3, BRF2, ABCF1,
PTGDR2, METRN, C17orf67, ITFG2, NSL1, RPL36AL, NSA2, MTND1P2, RPL14, TMEM98, CCDC92, FTH1P7, DND1, HYPK, LYAR, EIF2S2P2, RPL12P19, RRP15, PTPN11, PARVB, ELOC, SERF1A, MTCO2P12, SLA2, HPCA,
ATP5MG, RPP25, COA8, LCMT2, GPAT4, FAM133DP, PCSK7, AP4M1, ECI1, FUNDC2, MNS1, TUSC1, GADD45GIP1, RPS27P15, JMJD8, CDC6, RPL12P13, PTRH1, SCFD2, ING2, ACOT13, MKI67P1, POLD3, SUMO3, UBXN11,
IL18BP, RAB24, GDNF, CASKIN1, DNAJC15, SLC39A4, MRPS16, MTND6P22, AC141586.5, COX17, QTGAL, AP000568.2, DUT, NCALD, UBE2S, EMG1, ALKBH7, COX19, CAPS, PGP, ESF1, THRSP, PCMTD1P2, SLC7A10, SLC49A3,
CNNM2, SRD5A3, PSMC2, BAZ1A, CCDC25, RP11-468E2.4, NOL7, ANP32B, NENF, RNASEK-C17orf49, UQCR10, RPL12P35, CDHR2, UPF3AP2, PABPN1, GPX7, MRPL17, HS3ST3A1, COG5, PSMD8, THOC7, C1QTNF2, GTF2F2, SDHAF2, POLR2J,
RPL3P4, RP11-159H20.3, OGG1, HOXC6, ROCK2, SNRPB2, RPL13AP6, FARSB, CENATAC, ATOX1, CISD1, PCLAF, DNAJC30, DIMT1, UBE2I, TMEM140, RPS28, CTD-2207O23.10, TLCD3A, DHRSX, SH3KBP1, BAIAP3, RP11-324H7.1, RPA3, BAIAP2L2,
CPAP, TMEM11, CWC15, RP4-583P15.15, AKR1C2, APBB1IP, PRPF40A, RP3-445O10.1, PDCD5P1, C8orf82, SLC5A2, LRTOMT, FAHD2A, ABHD17A, KGD4, BLOC1S1, GPHRA, OSBPL6, METTL9, MRPL57, NTNG1, NNMT, SPNS2, WIPI2, SNAP29

Transcription factor: HOXC9 (homeobox C9)
